Organism: Schizosaccharomyces pombe
Source: PomBase single-locus phenotype annotations

Genes whose perturbation gives this phenotype (1):
- mrc1 (claspin): mrc1delta (deletion, gel electrophoresis) PMID:22095079

Phenotype: increased DNA damage during mitotic S phase
A cell phenotype observed in the vegetative growth phase of the life cycle in which the amount of DNA damage measured in a cell during S phase of the mitotic cell cycle is greater than normal. The number, extent, or both of damage sites may be increased.
Identifier: FYPO:0006591
Synonyms: increased DNA damage during S phase during vegetative growth; increased DNA damage during S phase of mitotic cell cycle
Parent terms: is a increased DNA damage during vegetative growth
